GO term: ATP-dependent protein folding chaperone
Species: Escherichia coli K-12
Database: Gene Ontology annotations
Description: Binding to a protein or a protein-containing complex to assist the protein folding process, driven by ATP hydrolysis.
Identifier: GO:0140662
Parent terms: is a protein folding chaperone; is a ATP-dependent activity
Aspect: molecular function
Evidence codes: IDA direct assay; IEA electronic annotation

Genes annotated directly (4):
- clpX (ATP-dependent Clp protease ATP-binding subunit ClpX): enables, IEA
- dnaK (chaperone protein DnaK): enables, IDA PMID:2203539; IDA PMID:7937953
- groL (chaperonin GroEL): enables, IEA
- htpG (chaperone protein HtpG): enables, IDA PMID:21525416; IEA
